Glucosylceramide (d18:1/9Z-18:1)
Homo sapiens, Harmonizome dataset HMDB Metabolites of Enzymes

Link: http://www.hmdb.ca/metabolites/HMDB04970
Set type: metabolite
Association: protein-metabolite associations by manual literature curation
Measurement: association by literature curation

Genes (61):
ABCA7, ACER1, ACER2, ASAH1, ASAH2, ASAH2B, B3GALT5, B3GNT5, B4GALT6, CD1A, CD1B, CD1C, CD1D, CD1E, CERS1, CERS5, CERT1, CPTP, ENPP7, GALC, GBA1, GBA2, GBGT1, GLB1, GLTP,
GLTPD2, GM2A, GPAA1, KLRB1, LBP, LCT, NPC2, PIGA, PIGB, PIGC, PIGF, PIGG, PIGH, PIGK, PIGL, PIGM, PIGN, PIGO, PIGP, PIGQ, PIGS, PIGT, PIGU, PIGV, PIGW,
PIGX, PIGY, PIGZ, PLEKHA8, PLEKHA8P1, PRKAA1, SMPD1, SMPD2, SMPD3, SMPD4, UGCG
